GO0016486 peptide hormone processing
Homo sapiens, miEAA, miRWalk GO mature

microRNAs (13):
- hsa-miR-103a-3p
- hsa-miR-107
- hsa-miR-124-3p
- hsa-miR-16-5p
- hsa-miR-24-3p
- hsa-miR-26b-5p
- hsa-miR-31-5p
- hsa-miR-335-5p
- hsa-miR-454-3p
- hsa-miR-484
- hsa-miR-488-3p
- hsa-miR-615-3p
- hsa-miR-652-3p
